ZNF254
Homo sapiens, miEAA, miRTarBase mature

microRNAs (18):
- hsa-miR-200b-5p
- hsa-miR-519e-5p
- hsa-miR-26a-5p
- hsa-miR-3974
- hsa-miR-515-5p
- hsa-miR-183-3p
- hsa-miR-216a-5p
- hsa-miR-4712-5p
- hsa-miR-3925-3p
- hsa-miR-365b-3p
- hsa-miR-770-5p
- hsa-miR-26b-5p
- hsa-miR-365a-3p
- hsa-miR-155-5p
- hsa-miR-629-3p
- hsa-miR-766-3p
- hsa-miR-5692a
- hsa-miR-200a-5p
